Gene list: Aspiration Pneumonia
Species: Homo sapiens
Database: Harmonizome dataset DisGeNET Gene-Disease Associations
Description: A bacterial pneumonia which is an acute pulmonary inflammatory response that develops after the inhalation of colonized oropharyngeal material containing bacteria. It is seen in individuals with dysphagia and gastric dysmotility. The disease has_symptom tachypnea and has_symptom cough. (Human Disease Ontology, DOID_0050152)
Link: https://www.disgenet.org/browser/0/1/0/C0032290
Set type: disease
Association: gene-disease associations curated from genetic association studies
Measurement: genetic association by data aggregation from genome-wide association and other genetic association studies

Genes (31):
ACE, AFF4, ALB, CAT, CHAT, CRP, CXCL1, CXCL2, DPP4, EDN1, ESD, GRHL3, IL1A, IL1B, KDR, KMT2B, LZTR1, MECP2, MYH2, NADK2, NLRP3, NOS2, PANK2, PMM2, SAMD9,
TAC1, TAF1, TBC1D24, TIMM8A, TNF, UBB
